IL22RA2 (Homo sapiens): relations recorded in curated interaction databases

IL22RA2 interacts with ART5 (BioGRID) [PMID 33961781]; CTPS2 (BioGRID) [PMID 33961781]; DDX19B (BioGRID) [PMID 33961781]; FAM8A1 (BioGRID) [PMID 33961781]; GAS6 (BioGRID) [PMID 33961781]; IL10RB (IntAct) [PMID 15120653]; IL17RA (BioGRID) [PMID 33961781]; IL22 (IntAct/DIP/BioGRID/HPRD) [PMID 11390453, 18599299, 19285080]; IL22RA1 (IntAct) [PMID 15120653]; OS9 (BioGRID) [PMID 33961781]; PRPS1L1 (BioGRID) [PMID 33961781]; PTPRF (BioGRID) [PMID 33961781]; SYVN1 (BioGRID) [PMID 33961781]; TBC1D31 (IntAct/BioGRID) [PMID 28514442]; UBE2J1 (BioGRID) [PMID 33961781].